Set: total ige
Species: Homo sapiens
Database: Harmonizome dataset GAD Gene-Disease Associations
Description: disease cluster belonging to disease group immune (Genetic Association Database)
Set type: disease
Association: gene-disease associations curated from genetic association studies
Measurement: genetic association by data aggregation from genome-wide association and other genetic association studies

Genes (11):
- HLA-DRB1 (major histocompatibility complex, class II, DR beta 1)
- CTLA4 (cytotoxic T-lymphocyte associated protein 4)
- TGFB1 (transforming growth factor beta 1)
- CMA1 (chymase 1)
- IGH (immunoglobulin heavy locus)
- MS4A2 (membrane spanning 4-domains A2)
- STAT6 (signal transducer and activator of transcription 6)
- CD14 (CD14 molecule)
- GSTP1 (glutathione S-transferase pi 1)
- IL4 (interleukin 4)
- IL13RA1 (interleukin 13 receptor subunit alpha 1)
